# asparaginase activity

Organism: Gallus gallus
Source: Gene Ontology annotations
Aspect: molecular function
Evidence codes: IBA biological aspect of ancestor; IEA electronic annotation

Catalysis of the reaction: L-asparagine + H2O = L-aspartate + NH4+.

Genes annotated directly (2):
- ASRGL1 (asparaginase like 1): enables, IEA; IBA
- ASPG (asparaginase): enables, IEA; IBA

Identifier: GO:0004067
Parent terms: is a amidase activity
